nucleosome organization
Bos taurus, Gene Ontology annotations

A process that is carried out at the cellular level which results in the assembly, arrangement of constituent parts, or disassembly of one or more nucleosomes.

Identifier: GO:0034728
Synonyms: nucleosome organisation
Parent terms: is a chromatin remodeling; is a protein-DNA complex organization
Child terms with annotated genes: nucleosome assembly (87); nucleosome disassembly (6)
Aspect: biological process
Evidence codes: IEA electronic annotation

Genes annotated directly (3):
- MCM3AP (minichromosome maintenance complex component 3 associated protein): involved in, IEA
- SETD2 (SET domain containing 2, histone lysine methyltransferase): involved in, IEA
- SUPT16H (SPT16 homolog, facilitates chromatin remodeling subunit): involved in, IEA

Further genes annotated to more specific terms (91):
- A0A3Q1LQC2
- A0A3Q1M1Z1
- A0A3Q1MJQ1
- A0ABI0NQ70
- A0ABI0NQC8
- A0ABI0NR31
- A0ABI0NR42
- A0ABI0NT03
- A0ABI0NTG9
- A0ABI0NTI4
- A0ABI0NXE0
- A0ABI0P245
- A0ABI0P2G5
- A0ABI0P6M6
- A0ABI0P7D6
- A0ABI0P800
- A0ABI0P801
- ATAD2 (ATPase family AAA domain containing 2)
- ATAD2B (ATPase family AAA domain containing 2B)
- CHAF1A (chromatin assembly factor 1 subunit A)
- DNAJC9 (DnaJ heat shock protein family (Hsp40) member C9)
- E1B7N2
- G3MX35
- G3N081
- G3X7M5
- GRWD1 (glutamate rich WD repeat containing 1)
- H1-0 (H1.0 linker histone)
- H1-1 (H1.1 linker histone, cluster member)
- H1-10 (H1.10 linker histone)
- H1-12 (H1.12 linker histone, cluster member)
- H1-2 (H1.2 linker histone, cluster member)
- H1-3 (H1.3 linker histone, cluster member)
- H1-4 (H1.4 linker histone, cluster member)
- H1-5 (H1.5 linker histone, cluster member)
- H1-6 (H1.6 linker histone, cluster member)
- H1-8 (H1.8 linker histone)
- H1-9 (H1.9 linker histone)
- H2BC1 (H2B clustered histone 1)
- H3-4 (H3.4 histone, cluster member)
- H4C12 (H4 clustered histone 12)
- H4C2 (H4 clustered histone 2)
- HIST1H4D (histone cluster 1, H4d)
- HIST2H3D (histone cluster 2, H3d)
- HMGB1 (high mobility group box 1)
- HP1BP3 (heterochromatin protein 1 binding protein 3)
- KAT6A (lysine acetyltransferase 6A)
- KAT6B (lysine acetyltransferase 6B)
- LOC100847716 (histone H4-like)
- LOC107131556 (histone H4-like)
- LOC112441545 (nucleosome assembly protein 1-like 1)
- LOC115945178 (histone H4-like)
- LOC132344488 (testis-specific Y-encoded protein 3-like)
- LOC132344503 (testis-specific Y-encoded protein 3-like)
- LOC132344508 (testis-specific Y-encoded protein 3-like)
- LOC132344513 (testis-specific Y-encoded protein 3-like)
- LOC132344584 (testis-specific Y-encoded protein 1-like)
- LOC132344597 (testis-specific Y-encoded protein 1-like)
- LOC132344600 (testis-specific Y-encoded protein 1-like)
- LOC132344603 (testis-specific Y-encoded protein 1-like)
- LOC132344612 (testis-specific Y-encoded protein 1-like)
- LOC132344614 (testis-specific Y-encoded protein 1-like)
- LOC132344649 (testis-specific Y-encoded protein 3-like)
- LOC132344729 (histone H4-like)
- LOC132344755 (histone H4-like)
- LOC525863 (histone H4)
- LOC526226 (histone H4)
- LOC528006 (histone H2A-Bbd (H2A Barr body-deficient)-like)
- MACROH2A2 (macroH2A.2 histone)
- NAA60 (N-alpha-acetyltransferase 60, NatF catalytic subunit)
- NAP1L1 (nucleosome assembly protein 1 like 1)
- NAP1L4 (nucleosome assembly protein 1 like 4)
- NAP1L5 (nucleosome assembly protein 1 like 5)
- NEFH (neurofilament heavy chain)
- P62803
- P68432
- P84227
- PADI4 (peptidyl arginine deiminase 4)
- POLE3 (DNA polymerase epsilon 3, accessory subunit)
- RSF1 (remodeling and spacing factor 1)
- SET (SET nuclear proto-oncogene)
- SHPRH (SNF2 histone linker PHD RING helicase)
- SMARCA5 (SWI/SNF related, matrix associated, actin dependent regulator of chromatin, subfamily a, member 5)
- SOX9 (SRY-box transcription factor 9)
- SPTY2D1 (SPT2 chromatin protein domain containing 1)
- SSRP1 (structure specific recognition protein 1)
- TNP1 (transition protein 1)
- TSPY (testis specific protein, Y-linked 1)
- TSPYL1 (TSPY like 1)
- TSPYL2 (TSPY like 2)
- TSPYL4 (TSPY like 4)
- TSPYL5 (TSPY like 5)
